Therapeutic Target Database, clinical trial target

Drugs by highest clinical status
Preregistration: MPL-containing Pollinex allergy desensitization vaccine
Phase 3: Resatorvid (antagonist); ERITORAN (inhibitor); Cadi-05
Phase 2: G100 (antagonist)
Phase 1: NI-0101; GSK1795091 (agonist); CRX-675 (agonist); OM-174 (modulator)
Discontinued in Phase 1: CS-4771 (modulator)
Terminated: LZ-8 (modulator)
Investigative: OM-294-DP (modulator); OM-197-MP-AC (modulator); CRX-526 (inhibitor); 6-(2-aminophenoxy)benzo[d]isothiazol-3-amine (inhibitor); Fibronectin extra domain A; AS04 (modulator); 3-Hydroxy-Myristic Acid (inhibitor); TriMixDC; Lauric Acid (inhibitor); MYRISTIC ACID (inhibitor)

Function: Acts via MYD88, TIRAP and TRAF6, leading to NF-kappa-B activation, cytokine secretion and the inflammatory response. Also involved in LPS-independent inflammatory responses triggered by free fatty acids, such as palmitate, and Ni(2+). Responses triggered by Ni(2+) require non-conserved histidines and are, therefore, species-specific. Both M. tuberculosis HSP70 (dnaK) and HSP65 (groEL-2) act via this protein to stimulate NF-kappa-B expression. In complex with TLR6, promotes sterile inflammation in monocytes/macrophages in response to oxidized low-density lipoprotein (oxLDL) or amyloid-beta 42. In this context, the initial signal is provided by oxLDL- or amyloid-beta 42-binding to CD36. This event induces the formation of a heterodimer of TLR4 and TLR6, which is rapidly internalized and triggers inflammatory response, leading to the NF-kappa-B-dependent production of CXCL1, CXCL2 and CCL9 cytokines, via MYD88 signaling pathway, and CCL5 cytokine, via TICAM1 signaling pathway, as well as IL1B secretion. Binds electronegative LDL (LDL(-)) and mediates the cytokine release induced by LDL(-). Stimulation of monocytes in vitro with M. tuberculosis PstS1 induces p38 MAPK and ERK1/2 activation primarily via TLR2, but also partially via this receptor. Cooperates with LY96 and CD14 to mediate the innate immune response to bacterial lipopolysaccharide (LPS).
Class: Toll-like receptor
Synonyms: TLR-4; HToll; CD284
Gene: TLR4
Target: Toll-like receptor 4 (TLR4)
